Ell3 (elongation factor RNA polymerase II-like 3)
Mus musculus, TransmiR v3, ChIP-seq

Level 1: binding at a predicted promoter (36):
mmu-let-7e, mmu-let-7f-2, mmu-mir-101c, mmu-mir-12194, mmu-mir-12197, mmu-mir-125a, mmu-mir-130a, mmu-mir-135b, mmu-mir-146b, mmu-mir-181c, mmu-mir-181d, mmu-mir-182, mmu-mir-183, mmu-mir-1942, mmu-mir-1955, mmu-mir-3063, mmu-mir-3097, mmu-mir-3108, mmu-mir-3113, mmu-mir-5125, mmu-mir-6236, mmu-mir-6374, mmu-mir-6896, mmu-mir-6927, mmu-mir-6948,
mmu-mir-6998, mmu-mir-7005, mmu-mir-7074, mmu-mir-7229, mmu-mir-7235, mmu-mir-7655, mmu-mir-7a-1, mmu-mir-96, mmu-mir-9768, mmu-mir-98, mmu-mir-99b

Level 2: binding at a promoter supported by high-throughput data (26):
mmu-mir-686, mmu-mir-30c-1, mmu-mir-30e, mmu-mir-5621, mmu-mir-7069, mmu-mir-7059, mmu-mir-292a, mmu-mir-8100, mmu-mir-7675, mmu-mir-295, mmu-mir-6947, mmu-mir-1951, mmu-mir-707, mmu-mir-7027, mmu-mir-7670, mmu-mir-293, mmu-mir-290a, mmu-mir-5114, mmu-mir-294, mmu-mir-3061, mmu-mir-6984, mmu-mir-291b, mmu-mir-5617, mmu-mir-291a, mmu-mir-6905,
mmu-mir-6910
